voltage-gated ion channel activity
Homo sapiens, Harmonizome dataset GO Molecular Function Annotations

Catalysis of the transmembrane transfer of an ion by a voltage-gated channel. An ion is an atom or group of atoms carrying an electric charge by virtue of having gained or lost one or more electrons. A voltage-gated channel is a channel whose open state is dependent on the voltage across the membrane in which it is embedded. (Gene Ontology, GO_0005244)

Link: http://amigo.geneontology.org/amigo/term/GO:0005244
Set type: molecular function
Association: gene-molecular function associations from curated gene annotations
Measurement: association by literature curation

Genes (184):
TPCN2, KCNJ4, GRM7, CLCN7, NOX1, KCNA7, KCND3, KCNS3, KCNA4, CACNG5, KCNE4, TMEM266, KCNJ1, KCNK2, KCNC1, KCNK16, CNGA3, KCNS1, KCNC2, KCNA10, KCNK17, CATSPER2, KCNK10, HTR3A, CNGB1,
KCNIP1, PKD2, KCNG4, CLCNKA, KCNIP4, KCNJ9, CACNA1S, KCNG2, TPCN1, RYR1, KCNJ2, CACNA1F, KCNE2, KCNA2, CACNA1G, SCN1A, SCN1B, VDAC2, CATSPER3, KCNJ14, CACNA2D3, CACNG6, CACNG4, SCN4A, HCN3,
CLIC3, TMEM37, KCNE3, KCNH1, ITGAV, KCNAB2, CACNG1, KCNK3, OPRM1, SCN2A, KCNB2, REST, KCNJ8, KCNE1, CLCN2, TRPM5, ASIC2, CYBB, SCN3A, KCNT1, KCNK15, CATSPER1, IL1RAPL1, CACNB2, CACNG3,
CLIC2, KCNH6, KCNU1, KCNQ1, CACNA1D, CACNA1A, KCNJ11, KCNJ12, CACNA1H, KCNIP2, CNGA4, KCNA1, KCNH8, SCN5A, CACNA1B, SCN10A, KCNK9, KCNK13, CACNA1E, KCNK4, CACNG8, GAS6, KCNMA1, HCN2, KCNH2,
KCNK5, KCNB1, CACNA1C, CLCN4, CACNA2D1, GRIN1, KCNK18, CACNG2, CLCNKB, HCN4, SCN4B, KCNV1, SCN9A, SCN11A, KCNK12, CLIC4, ANO6, KCNJ5, KCND2, KCND1, KCNJ16, KCNAB3, TMC2, VDAC3, CLIC5,
TMC1, CNGA2, KCNH4, CLCN1, KCNJ3, CACNB3, KCNV2, SCN7A, KCNA6, CLCN6, KCNQ5, KCNQ3, KCNJ6, KCNA3, KCNAB1, CACNA2D2, KCNC3, CATSPER4, KCNJ13, CACNB4, HCN1, KCNG3, KCNG1, CACNA2D4, CNGB3,
HVCN1, KCNH7, NALCN, SCN8A, KCNE5, CACNA1I, NCS1, KCNIP3, CLCN5, CACNG7, KCNT2, KCNF1, CLIC6, KCNK1, VDAC1, SCN2B, KCNS2, CLCN3, CLIC1, KCNH5, KCNK7, KCNC4, KCNK6, CALHM1, KCNJ10,
SLC17A3, KCNQ4, KCNH3, CACNB1, SCN3B, CNGA1, KCNQ2, KCNJ15, KCNA5
